Organism: Drosophila melanogaster
Source: FlyBase phenotype annotations (phenotypic class, or the anatomical structure affected)

Genes whose perturbation gives this phenotype (1):
- gt (giant): gt<1> (third instar larval stage) PMID:20816678

Phenotype: larval PTTH neuron of pars lateralis
Larval neurosecretory neuron that secretes prothoracicotropic hormone (PTTH) and innervates the prothoracic gland (Siegmund and Korge, 2001; McBrayer et al., 2007). It has its soma in the cortex of the lateral protocerebrum (Siegmund and Korge, 2001). It runs along the anterior brain at the cortex/neuropil interface, forming dendritic collaterals, before traversing the midline and entering the contralateral nervus corporis cardiaci to reach the ring gland (Siegmund and Korge, 2001; Huckesfeld et al., 2021). Its peptide release sites are found in the corpus cardiacum and the prothoracic gland (Siegmund and Korge, 2001; Huckesfeld et al., 2021). It expresses corazonin receptor and has close contact with corazonin neurons in the prothoracic gland (Imura et al., 2020). There are two of these cells per hemisphere (Siegmund and Korge, 2001).
Identifier: FBbt:00007457
Synonyms: larval l-NSC PTTH; larval prothoracic gland innervating neurosecretory neuron of the lateral protocerebrum; PG neuron; PG-LP; prothoracic gland innervating neuron PG-LP
Parent terms: is a prothoracic gland innervating neuron; is a embryonic/larval corpus cardiacum innervating neuron; is a larval neurosecretory cell of pars lateralis
